Organism: Homo sapiens
Source: DSigDB
Evidence: PubChem bioassay activity

Targets (1):
- TDP1 (tyrosyl-DNA phosphodiesterase 1): Potency 22.3872 uM

Compound: Bestatin
